Organism: Homo sapiens
Source: Harmonizome dataset Roadmap Epigenomics Histone Modification Site Profiles
Set type: histone modification site profile
Association: gene-histone modification site profile associations by modification of histone near gene in cell or tissue
Measurement: histone DNA-binding by ChIP-seq

Genes (510):
A1BG-AS1 AADACL3 ABCG4 ACADL ACHE ACSL6 ACTL6B ACVR1C ADAMTS16 ADAMTS19 ADARB2-AS1 ADGRD2 ADRA1D AEBP1 AK5 AKAP12 ALOX15P1 ALX1 AMER3 AMPH ANGPT4 ANKRD1 ANKRD18B ANPEP ANXA2R
APOE ARHGAP20 ASPNAT ASXL3 ATP8A2 ATP8B2 B3GAT1 BAALC-AS2 BARHL1 BASP1 BASP1-AS1 BATF BDKRB2 BEST2 BMAL2 BNIP3 BRINP3 BSPH1 BTG4 BTNL3 C11orf40 C11orf87 C1QTNF1 C9orf50 CA8
CACTIN-AS1 CALCB CALY CAMSAP3 CARD11 CASKIN1 CAVIN1 CBLN4 CCDC181 CCDC80 CCDC85A CCKBR CCN2 CCNA1 CCR5 CD34 CD3E CDC27 CDC42EP1 CDCP1 CDH2 CDH20 CEACAM8 CELSR3 CERKL
CERS1 CERS3 CFAP95 CGREF1 CHDH CHMP4C CHRM4 CHRNA4 CHRNB2 CHRNB4 CIMAP2 CIMIP4 CLDN6 CLSTN3 CLVS1 CMTM2 CNIH3 CNTN1 CNTN4 COBL COL6A5 COL9A2 CPT1C CRACDL CRB3
CRIP2 CRLF1 CRMP1 CRYAB CST6 CTNNA2 CXCR1 CYP2J2 CYP2S1 CYRIA DAAM2 DACT3 DCC DEFA10P DGKI DGKK DIO3OS DIPK1B DIPK1C DKK1 DLGAP4 DLL4 DMGDH DMRTA1 DNAH10
DNAH8 DNAJC22 DOCK8 DRC11 DRD5 DTX1 DYDC1 DYDC2 DYNC1I1 EBF4 ECEL1P2 EDIL3 EDNRA EFNA1 EGFL7 ENO2 ENO4 EPHA3 EPHX4 EPS8L1 ERN2 ESRRG ETNPPL ETV4 EXOC3L2
EYA1 EYA4 F13A1 F2RL1 F3 FAM171A2 FAT1 FAT2 FAT4 FBLIM1 FBLN2 FER1L6-AS1 FGF4 FGFR1 FGFR4 FLJ22184 FLJ36000 FLRT2 FN1 FOXB1 FOXB2 FOXL2 FOXL2NB FRAS1 FRMD5
FSTL1 FUT9 GABBR2 GABRA1 GALNT3 GALNT9 GALNTL6 GASK1A GCKR GCM2 GDF1 GDF10 GDF7 GFPT2 GIPC2 GLDN GLIS1 GNG11 GNGT2 GPC1 GPR150 GPR26 GPR39 GPR50 GREM1
GRIK1 GRIN2D H2AC14 H2AC2P H2BC10 H2BC14 H2BC8 HAP1 HCRTR1 HDAC9 HECW2 HID1 HOTAIRM1 HOXA1 HPCAL4 HPYR1 HS3ST3B1 HTR1B IGFBP3 IL17A IL17RB IL37 IL38 INSM1 IRAK3
ITGA4 ITGB4 ITGB8 JAG2 JCAD KCNA4 KCNB2 KCNG3 KCNH7 KCNK13 KCNK3 KCNK5 KCNMB4 KCNV1 KCTD8 KDR KHDRBS2 KHDRBS3 KIF7 KIRREL2 KIRREL3-AS3 KISS1 KLHDC7B KLHL35 KLHL40
KLK3 KLK7 KREMEN2 KRT37 KRTAP10-10 KRTAP2-1 KRTAP5-5 KRTAP9-1 KY L3MBTL1 LAMA5 LECT2 LEP LGI3 LIN7A LINC00272 LINC01558 LINC02693 LINC03103 LMOD1 LOC100132111 LOC100132146 LOC100287846 LOC100506178 LOC200726
LOC392232 LOC643802 LOC644145 LOC646862 LOC653486 LOC729970 LORICRIN LRRC10B LRRC14B LRRC15 LRRN4 MACROH2A2 MAFB MAK MAP2 MARCHF1 MARCHF11 MAST4 MATK MCF2L MCF2L-AS1 MCHR1 MEOX2 MESP1 METTL21C
MFSD6L MGAT3 MGC45800 MICAL3 MICU3 MIP MIR190B MIR203B MIR3193 MIR34B MIR379 MIR4488 MIR4634 MIR4783 MIR596 MME MMP16 MMP24 MOCOS MOXD1 MRGPRG-AS1 MS4A15 MS4A7 MSRB3 MT1B
MTCL3 MTNR1B MYOCD NCAM2 NCAN NCS1 NECAB1 NES NFASC NFATC2 NICOL1 NMBR NMU NPNT NPR3 NPY2R NRP2 NSUN7 OCA2 ODAPH OLIG3 OPRK1 OR51D1 OTOP1 OVOL1
PALD1 PAPLN PAQR5 PARVA PAX6 PCDH17 PCDH8 PCDHB1 PCDHGB4 PCDHGC4 PCP4L1 PDGFB PDGFRA PENK PIK3R3 PKDCC PLA2R1 PLAC9 PLCD1 PLEKHA7 PLEKHG1 PLPPR5 PLXNC1 PLXND1 PNMT
PPP4R4 PREX2 PRKCB PRKG1 PRR35 PRRX2 PRSS33 PTCHD1 PTGER3 RAD51AP2 RAMP2 RBM24 RBP1 RELN RFX6 RGS22 RHBDF1 RHBDL3 RNF175 RNF207 RNF212 RNF222 ROCK1P1 RPS6KA2 RRAD
RSPO1 RSPO3 RTKN RTN2 RTN4RL2 RYR1 SAA4 SACK1B SACS SALL1 SALL4 SATB2 SCAND3 SCD SCGB1C1 SCN8A SCUBE2 SDC1 SEC14L5 SEMA6D SERINC2 SGCZ SGIP1 SH3RF2 SHANK3
SHROOM3 SIAH3 SIGIRR SIGLEC8 SLC22A16 SLC22A3 SLC2A14 SLC30A3 SLC35D3 SLC46A2 SLC47A1 SLC4A10 SLC7A2 SLFN11 SLIT2 SLITRK5 SMAD9 SMO SNORD32B SNX16 SNX22 SNX25 SORCS2 SORCS3 SORL1
SPECC1 SPOCK1 SRRM3 ST8SIA1 ST8SIA2 ST8SIA6 STMN3 STXBP6 SYNPR SYT1 TAAR8 TBXA2R TF TFAP2E THRB TIMP3 TLCD3B TLL2 TM6SF1 TMEFF2 TMEM121B TMEM145 TMEM26 TMEM45B TMEM98
TMTC1 TNFRSF18 TPBG TRH TRIM46 TRIM67 TRMT9B TRNP1 TRPC6 TSLP TSPAN11 TTC34 TTPA TUBB3 UCN UNC13A UNC45B UNC5C UST VANGL2 VASH1 VSTM2A VWA2 VWC2 WIF1
WNT7A WWC2 WWC2-AS2 WWTR1-AS1 ZDHHC22 ZMYND15 ZNF215 ZNF663P ZNF804A ZYG11A

Set: H3K27me3_Duodenum Smooth Muscle
